# HOXC12 (homeobox C12)

Organism: Homo sapiens
Source: ChEA3 tissue library, liver
Content: genes co-expressed with the factor in samples of this tissue

Co-expressed genes (300):
CT83, ALDOAP1, GDPD3, SULT2B1, SERPINB5, SLC6A14, TFF3, UNC93B5, FXYD3, RP11-169K16.8, UNC93B2, GPI, CYP2S1, HSPA8P8, RP11-678D18.1, NEFL, AGR3, SLC17A7, CKMT1A, RAB6D, UQCRFS1, SUPT4H1, MSLN, RP11-81M19.3, TNFRSF6B,
AOC1, GJB5, AQP12A, GRHL3, UQCRFS1P1, HPCA, CKMT1B, ANKRD22, UBE2SP2, MALL, RP1-232L24.4, TMEM54, RP11-364L4.1, CBLC, UNC93B1, SPINT2, RP11-313M3.1, PRDM13, TSEN34, CDC20P1, TPMTP1, GPA33, MMP28, AQP12B, PPP1R1B,
ZNF321P, RP11-486E2.1, GPX2, SLC25A5P1, UQCRHL, LGALS3BP, RPUSD1, S100A6, C14orf39, REEP4, FDFT1, LGALS4, GAS2L2, KRT8P38, MARCKSL1, HSPA8P5, DNAAF3, PDCD2L, RPL3P2, PDCD5P2, SLC9A2, FABP5, KRT8P13, CTD-2518G19.1, SACK1E,
RPL23AP49, GTF2A2, COX6B1, RP11-278L15.7, PAFAH1B3, COXFA4L2, PSMC4, RP11-259P6.3, RHBDL2, EMX1, RP11-591L14.1, RP11-452G18.2, ZNF524, NICOL1, NUDT19, KRT19, EXOSC3P1, FABP5P7, POF1B, RPS2P46, CTB-102L5.4, KCNN4, TMPRSS4, PPARG, FUT2,
SELENOWP1, ERN2, CHMP4C, RPL18, SLC75A1, RP11-307P22.1, RP11-529A4.12, RP11-57C13.5, UPK3B, PRKCG, SDR16C5, POLR2H, BAX, KRT8P20, HSPA8P1, FOXB2, TMPRSS3, RP11-79P5.3, HSPD1P6, CTD-2503O16.3, PI3, MANSC1, XRCC6P5, AGR2, SLC25A1,
PSCA, ZNF488, NOVA2, RPS2P7, SELENOW, EPN3, KRT8P18, RP4-595K12.1, TRPM4, PRR15L, KRT8P12, GMDS, ACTBP9, EIF4A1P10, RP3-467N11.2, NANS, HSPBP1, FEZF2, TMEM147, ZIC5, SKOR2, CLDN7, PDCD6, ACTL11P, POU3F3,
POU3F2, SRI, RUVBL2, SLC61A1, DTX2, KRT18P68, PHGR1, PPIAP13, PRXL2B, RP11-447H19.1, ZFHX3, RPL32P31, SLC25A5, EIF5AL1, TAS2R41, LIN7B, RP11-529A4.7, LEMD1, SLC44A4, STUM, SMIM31, ATP5MC3, RP11-703P11.1, RHPN2, PREP,
DEGS2, ZNF90, RP11-310N16.1, PHPT1, GPR35, NOC2LP1, TUBAL3, PSME2P2, TNFRSF11A, AL354828.2, KRT8P7, C3orf49, KRT8P37, KRT18P45, KRT8P42, KRT8P31, KRT8P14, LGALS3, AC005017.2, KRT8P49, RIN1, TECR, ABHD11, NOSIP, RPS2P55,
SMPD2, KRT18P17, KRT8P35, DISP2, PRELID1P1, RPL35AP15, UNC93B4, C1orf210, KRT8P9, MAGEB5, RFESDP1, RP11-566K19.12, BANF1P3, TRIM51BP, KRT8P43, CIMIP2A, KRT8P40, CTD-2576F9.1, RP11-309L24.4, SP8, GLB1L2, TUBAP1, EPS8L3, KRT8P5, TUBB8,
SENP3-EIF4A1, SYNGR2, SLC25A5P8, KRT18P22, TECRP1, GGT6, TJP3, SLCO4A1, MTFMT, CALML4, WI2-2334D6.1, SLC35A1, PSENEN, AP1M2, MRPS12, RNF223, ELOVL1, COX5A, GEMIN8, TMBIM1, AC009120.8, KRT8P19, RASSF7, KRT8P45, AP1S1,
KRT18P38, KRT8P3, KRT8P21, PHLDA2, EIF4A1P4, AC110926.4, ADAM20P3, PPP2R1A, RNPEP, SARS2, RP11-6K23.1, RP11-520P18.1, PFN1P1, HMGB3, KRT8P33, KRT8P10, AACS, KRT18P49, SLC4A11, S100P, RP11-184C23.1, MSL3B, RP11-234B24.6, KRT8P32, GRWD1,
PDCD5, OR7E22P, ANXA2P3, PLPP2, AL353898.1, SMIM22, PPIAP7, RP11-665C16.9, LGMNP1, LA16C-3G11.7, ATP5MJ, ABITRAM, GNB1L, BCL2L15, RP11-134K13.2, KRT8P22, GDF9, KRT8P30, REXO1L12P, UBE2S, POTEKP, MED18, DDX43, KRT18P44, PPIAP1
